Organism: Homo sapiens
Source: DisGeNET, all sources
Class: Finding

Score 0.1 to 0.3 (28):
AKT2, GCGR, GCK, GPD2, HMGA1, HNF4A, PDX1, IRS1, KCNJ11, LIPC, MTNR1B, NEUROD1, PAX4, ENPP1, PPARG, PPP1R3A, PTPN1, SLC2A2, ABCC8, HNF1A, HNF1B, TCF7L2, WFS1, IRS2, MAPK8IP1,
IGF2BP2, RETN, SLC30A8

Disease: Decreased waist to hip ratio
UMLS: C4703555
